# PMC7559172 F7

Organism: Homo sapiens
Source: Enrichr library PFOCR Pathways 2023
Set type: genes read from a pathway figure of a published paper
Resource: https://pfocr.wikipathways.org/

Genes (19):
- NLK (nemo like kinase)
- NOTUM (notum, palmitoleoyl-protein carboxylesterase)
- STOM (stomatin)
- INVS (inversin)
- CUL1 (cullin 1)
- BAMBI (BMP and activin membrane bound inhibitor)
- RYK (receptor like tyrosine kinase)
- SKP1 (S-phase kinase associated protein 1)
- SOST (sclerostin)
- SMAD3 (SMAD family member 3)
- WNT11 (Wnt family member 11)
- CER1 (cerberus 1, DAN family BMP antagonist)
- APC (APC regulator of Wnt signaling pathway)
- SMAD4 (SMAD family member 4)
- ROCK2 (Rho associated coiled-coil containing protein kinase 2)
- MYC (MYC proto-oncogene, bHLH transcription factor)
- WIF1 (Wnt inhibitory factor 1)
- SIAH1 (siah E3 ubiquitin protein ligase 1)
- DAAM1 (dishevelled associated activator of morphogenesis 1)

Study: PMC7559172
